positive regulation of cellular response to insulin stimulus
Macaca mulatta, Gene Ontology annotations

Any process that activates or increases the frequency, rate or extent of cellular response to insulin stimulus.

Identifier: GO:1900078
Synonyms: up regulation of cellular response to insulin stimulus; up-regulation of cellular response to insulin stimulus; upregulation of cellular response to insulin stimulus
Parent terms: is a positive regulation of cellular process; is a positive regulation of response to stimulus; is a regulation of cellular response to insulin stimulus
Regulates: positively regulates cellular response to insulin stimulus
Child terms with annotated genes: positive regulation of insulin receptor signaling pathway (13)
Aspect: biological process
Evidence codes: IEA electronic annotation

Genes annotated directly (1):
- ECHDC3 (enoyl-CoA hydratase domain containing 3): involved in, IEA

Further genes annotated to more specific terms (13):
- NR1H4 (nuclear receptor subfamily 1 group H member 4)
- OSBPL8 (oxysterol binding protein like 8)
- C1QTNF12 (C1q and TNF related 12)
- GKAP1 (G kinase anchoring protein 1)
- SORL1 (sortilin related receptor 1)
- INS (insulin)
- IGF2 (insulin like growth factor 2)
- ZBTB7B (zinc finger and BTB domain containing 7B)
- SNX5 (sorting nexin 5)
- PTPN1 (protein tyrosine phosphatase non-receptor type 1)
- IRS1 (insulin receptor substrate 1)
- SIRT1 (sirtuin 1)
- PTPN11 (protein tyrosine phosphatase non-receptor type 11)
